Organism: Homo sapiens
Source: DGIdb

Targets (5):
- FEN1 (flap structure-specific endonuclease 1): DTC
- GLP1R (glucagon like peptide 1 receptor): DTC
- GMNN (geminin DNA replication inhibitor): DTC
- RAD52 (RAD52 DNA repair protein): DTC
- RAD54L (RAD54 like): DTC

Compound: DNDI1383301
